Organism: Homo sapiens
Source: Enrichr library Rummagene signatures
Set type: gene sets mined from supplementary tables of open-access papers
Resource: https://rummagene.com/

Labelled up (217):
ABCA13, ABCA6, ABCA7, ABCG2, ACAP1, ACY3, ADGRL1, ADTRP, AFF1, AGER, AGO3, AIF1, AMHR2, AMN1, AMPD3, AOAH, ARHGAP20, ARHGAP25, ARHGAP27, ARID5B, ATN1, BAZ2A, BCL11A, BCL2A1, BTG1,
BTG2, CARD19, CBX7, CCDC88B, CCDC9B, CCNT1, CCR7, CCR9, CD22, CD37, CD52, CDH9, CHD3, CHRM3, CIRBP, CLNK, CNTNAP1, CNTNAP2, CSRNP1, CXCL16, CXCR4, CXXC5, CYTH4, DCAF8, DDAH2,
DDX17, DDX23, DUSP1, DUSP4, EFR3B, EIF4A1, EMP3, ETS1, EVL, FAT3, FBXO38, FDFT1, FMNL3, FOSB, GARRE1, GDPD1, GFOD1, GNAS, H2BC13, H2BC5, HEMGN, HES1, HIC1, HIVEP1, HIVEP3,
HMGCS1, IFNG, IFNGR2, IGF1R, IGF2BP2, IQGAP2, IRF1, JUND, KATNIP, KDM2A, KLRB1, LAPTM5, LCK, LGMN, LPIN1, LRRC69, LSAMP, LST1, LTB4R, LUC7L3, MAGEE1, MAP3K7CL, MAPKBP1, MEF2C, MEIS1,
MGME1, MME, MMRN1, MPHOSPH8, MSR1, MVD, MX1, MX2, MZB1, NFKBIA, NGDN, NLRP1, NPAS3, NSUN2, OSBPL3, OXNAD1, P2RX1, PACSIN1, PCDH9, PCNT, PCSK5, PER1, PIEZO2, PIM2, PIM3,
PLA2G15, PLEKHA2, PLXNA2, PNPLA7, PPARA, PPP1R10, PPP1R16B, PRKCB, PRSS1, PRSS2, PRSS3, PRSS3P2, PTGDR2, RAB11FIP4, RAB33A, RAPGEF2, RASAL3, RASSF5, RERE, RGS1, RHOH, RIC3, RMC1, RNF220, RUNX3,
RXFP1, SACK1G, SAT2, SCN3A, SDE2, SEMA3C, SEMA4D, SEPTIN9, SERPINF1, SETBP1, SGIP1, SH2D3C, SIVA1, SLA, SLC2A5, SLC43A2, SLC4A8, SLC60A1, SLC6A16, SLITRK5, SON, SOX4, SPECC1, SRGAP1, ST3GAL1,
STARD9, STK4, SYN3, TASOR, TBCD, TCF4, TCF7L2, TMEM200A, TNFAIP2, TNFAIP3, TNFRSF1B, TNRC6B, TNS3, TPM2, TRIM32, TRPS1, TSC22D1, TSC22D3, TTBK2, TTC13, TTC21A, TXNIP, USP18, USP36, USP41P,
VAMP2, VPS13D, VSIR, WDR53, YPEL3, ZBTB8A, ZC3H18, ZFHX3, ZMYND8, ZNF274, ZNF334, ZNF354A, ZNF394, ZNF496, ZNF532, ZSCAN30, ZSWIM8

Set: PMC5884424-NIHMS74384-supplement-Supplementary Table 8.Xlsx-Deg MLP Vs GMP up-Unnamed 0
Study: PMC5884424
